Relations of Homo sapiens RNU1-2 in curated interaction databases, through Pathway Commons

RNU1-2 interacts with TRIM25 (BioGRID) [PMID 29117863].